regulation of protein localization to cell leading edge
Canis lupus familiaris, Gene Ontology annotations

Any process that modulates the frequency, rate or extent of protein localization to cell leading edge.

Identifier: GO:1905871
Synonyms: regulation of protein localisation in cell leading edge; regulation of protein localisation to cell leading edge; regulation of protein localization in cell leading edge
Parent terms: is a regulation of protein localization
Regulates: regulates protein localization to cell leading edge
Aspect: biological process
Evidence codes: IEA electronic annotation

Genes annotated directly (1):
- EDNRA (endothelin receptor type A): involved in, IEA
